Organism: Macaca mulatta
Source: singleCellBase
Tissue: Vaginal

Markers, PMID 32393800 (6):
- GZMK (granzyme K)
- CD52 (CD52 molecule)
- CD3G (CD3 gamma subunit of T-cell receptor complex)
- CD3D (CD3 delta subunit of T-cell receptor complex)
- CD8
- TRAC

Cell type: CD8 T cells, Vaginal
Papers: T_ell-inducing vaccine durably prevents mucosal SHIV infection even with lower neutralizing antibody titers
